# scutum

Organism: Drosophila melanogaster
Source: Alliance of Genome Resources curated wild-type expression

The part of the mesothoracic tergum between the intrascutal suture (FBbt:00004602) and the scutoscutellar suture (FBbt:00004602).

Genes expressed here (7):
- Delta (delta): (larval stage, immunohistochemistry) PMID:8330521
- eyg (eyegone): (larval stage, in situ reporter) PMID:12900462; (adult stage, in situ reporter) PMID:12900462
- hth (homothorax): (adult stage, in situ reporter) PMID:15634705; (third instar larval stage, immunohistochemistry) PMID:9450936; 2 more
- klu (klumpfuss): (third instar larval stage, in situ reporter) PMID:9272953; (third instar larval stage, RNA in situ) PMID:9272953
- mthl10 (methuselah-like 10): (third instar larval stage, RNA in situ) PMID:22711569
- sr (stripe): (third instar larval stage, in situ reporter) PMID:15202997
- vn (vein): (larval stage, RNA in situ) PMID:8806825; (pupal stage, RNA in situ) PMID:8806825

Further genes annotated to more specific terms (3):
- ac (achaete)
- mirr (mirror)
- sc (scute)

Identifier: FBbt:00004583
Parent terms: is a sclerite; part of mesonotum
Child terms with annotated genes: dorsocentral bristle (2); postalar bristle (1)
